CHEMBL271441
Homo sapiens, DSigDB

Evidence: kinase inhibitor profiling, Roche panel

Targets (6):
- FLT1 (fms related receptor tyrosine kinase 1): Ki 0.158489 nM
- CSF1R (colony stimulating factor 1 receptor): Ki 0.794328 nM
- FLT4 (fms related receptor tyrosine kinase 4): Ki 0.316228 nM
- KDR (kinase insert domain receptor): Ki 1.99526 nM
- KIT (KIT proto-oncogene, receptor tyrosine kinase): Ki 0.501187 nM
- FLT3 (fms related receptor tyrosine kinase 3): Ki 0.501187 nM
